# TG(16:1(9Z)/18:0/20:4(5Z,8Z,11Z,14Z))[iso6]

Organism: Homo sapiens
Source: Harmonizome dataset HMDB Metabolites of Enzymes
Set type: metabolite
Association: protein-metabolite associations by manual literature curation
Measurement: association by literature curation

Genes (30):
PNLIPRP1, PNPLA4, LIPC, GPAT3, MOGAT1, LIPF, MTTP, PNLIPRP3, PLB1, PNLIP, CPT2, PNLIPRP2, MGLL, LPL, APOC2, DGAT2, PNPLA3, CEL, MOGAT3, PNPLA2, CES1, LIPA, PLIN4, DGAT1, CPT1A,
CPT1B, LIPE, P4HB, MOGAT2, LIPG

Link: http://www.hmdb.ca/metabolites/HMDB05426
